GO term: positive regulation of chemokine (C-C motif) ligand 5 production
Species: Gallus gallus
Database: Gene Ontology annotations
Description: Any process that activates or increases the frequency, rate, or extent of production of chemokine (C-C motif) ligand 5.
Identifier: GO:0071651
Synonyms: positive regulation of CCL5 production; positive regulation of RANTES production; positive regulation of Regulated upon Activation, Normal T-cell Expressed, and Secreted production
Parent terms: is a positive regulation of chemokine production; is a regulation of chemokine (C-C motif) ligand 5 production
Regulates: positively regulates chemokine (C-C motif) ligand 5 production
Aspect: biological process
Evidence codes: IEA electronic annotation

Genes annotated directly (2):
- ADCYAP1 (adenylate cyclase activating polypeptide 1): involved in, IEA
- TRPV4 (transient receptor potential cation channel subfamily V member 4): involved in, IEA
